calcium ion import into cytosol (GO:1902656)
Homo sapiens, miEAA, GO Annotations indirect mature

microRNAs (9):
- hsa-miR-3190-3p
- hsa-miR-6787-3p
- hsa-miR-6833-5p
- hsa-miR-644a
- hsa-miR-335-5p
- hsa-miR-383-3p
- hsa-miR-3911
- hsa-miR-147a
- hsa-miR-3065-3p
